Organism: Gallus gallus
Source: miEAA, miRBase Seed family mature

microRNAs (2):
- gga-miR-106-3p
- gga-miR-17-3p

microRNA set: CUGCAGU
